neurodevelopmental disorder with short stature, prominent forehead, and feeding difficulties
Homo sapiens, Alliance of Genome Resources disease annotations

An diphthamide deficiency syndrome characterized by distinct craniofacial features, multisystem dysfunction, profound neurodevelopmental delays, and neonatal death that has material basis in homozygous or compound heterozygous mutation in the DPH5 gene on chromosome 1p21.2.

Identifier: DOID:0070479
Synonyms: DPH5-RELATED DIPHTHAMIDE-DEFICIENCY SYNDROME; NEDSFF
Parent terms: is a diphthamide deficiency syndrome; is a Neurodevelopmental Disorders
Evidence codes: IAGP association of genotype and phenotype

Associated genes (1):
- DPH5 (diphthamide biosynthesis 5): implicated, IAGP
